Organism: Homo sapiens
Source: DisGeNET, all sources
Class: Finding

Score 0.1 to 0.3 (6):
NF2, PDGFB, SMARCB1, SMPD1, SLC34A2, SUFU

Disease: Progressive pulmonary function impairment
UMLS: C1849570
